# Emerin complex 25 (human)

Organism: Homo sapiens
Source: Enrichr library CORUM
Set type: subunits of a protein complex or assembly
Resource: http://mips.helmholtz-muenchen.de/genre/proj/corum/

Genes (16):
ACTB BANF1 BCCIP CDC37 EMD G3BP1 HNRNPK LMNB1 LOC100129492 LSM2 NAA38 SAP130 SSB YWHAB YWHAE ZRANB2
